Organism: Homo sapiens
Source: DSigDB
Evidence: ChEMBL activity

Targets (1):
- NOS2 (nitric oxide synthase 2)

Compound: Banoxantrone
